Organism: Mus musculus
Source: miEAA, miRTarBase mature

microRNAs (4):
- mmu-miR-466i-5p
- mmu-miR-466d-5p
- mmu-miR-466k
- mmu-miR-466l-5p

microRNA set: Muc13
